# positive regulation of cholesterol metabolic process

Organism: Homo sapiens
Source: miEAA, miRPathDB GO Biological process mature

microRNAs (4):
hsa-miR-128-3p, hsa-miR-33a-5p, hsa-miR-6069, hsa-miR-9-5p
